# PMC2988702-1755-8794-3-49-S1.XLS-90 NCBI Gene2PubMed Genes-Additional File 1 The List Of 90 Genes From The NCBI Gene2PubMed Database For The ROS-Diabetes Literature 1 154 Papers ROS1

Organism: Homo sapiens
Source: Enrichr library Rummagene kinases
Set type: gene sets mined from supplementary tables of open-access papers
Resource: https://rummagene.com/

Genes (91):
ABCB1 ADIPOQ AGT AKR1B1 AKT1 ALDH3A2 ALOX12 ALOX15 APOE ARNT BMP1 CASP3 CAT CD36 CYBA CYBB ETFDH FASN FN1 FOXO1 FOXO3 FXN GAPDH GCH1 GHRL
HIF1A HMOX1 HMOX2 HTR2A IAPP ICAM1 IGF1 IL10 IL12A IL2 IL6 IL6R INSR IRS2 ITGA1 ITGB1 JUN KRAS LAMC1 LEPR MAFA MAPK1 MAPK7 MAPK8 MIOX
MMP2 MPO MSX2 MT-ND2 NCF1 NCF1B NCF1C NEUROD1 NFKB1 NOS1 NOS2 NOS3 NOX4 NR1H2 NR1H3 PAX3 PON1 PPARA PRKCA PRKCB PRKCD PRKCZ PTGIS PTGS2 RAC1
SERPINE1 SERPINF1 SHC1 SIRT2 SOD1 SOD2 SOD3 SPP1 TFAM TXN TXNIP UCP1 UCP2 UCP3 VEGFA WNT1

Study: PMC2988702
